Organism: Homo sapiens
Source: ChEA3 tissue library, heart
Content: genes co-expressed with the factor in samples of this tissue

Co-expressed genes (300):
COL6A3, PCDH18, HGF, DSEL, KCNS2, AHR, LAMC1, DPYSL2, ZC3HAV1L, SNTB2, STK17B, LAMA4, SRPX, SNED1, MAN1A1, SOAT1, GAS1, NID1, C7, SIX2, USP17L7, EPS8, TRIM38, ATL3, GDF5,
SVEP1, CPD, SLC35E1P1, CHI3L1, TFPI, DPYD, ZBED6, CHST2, COL6A1, LRRC58, IL6ST, REV3L, CNR1, RP11-632K20.7, MAML2, RASSF8, AOX1, SLC30A7, GXYLT2, XPNPEP2, CRYBG1, PPL, LAMB1, TWIST2, S1PR2,
BNIP3P26, LAMA2, PTPRG, INVS, RNASEL, UGGT1, PCSK1, MYCBP2, TBC1D16, VCPIP1, ANGPT2, COL6A2, RAB22A, RP11-301A5.2, SOCS5, RBMS3, H6PD, GK5, SPRED1, NBPF10, STEAP1, AC096921.2, SLC41A2, CHST1, GOLGA3,
B3GNT9, PDE7B, SETX, SNX18, IL1R1, RWDD4P1, PCDHGA11, NPTX2, ITPR1, TTC39B, EDEM3, STAMBPL1, DTD2, POMK, GDAP2, FNDC3B, APOE, FOXO3, ATM, DYNC2H1, DNAJC3, RAB8B, SCD5, EMILIN1, FAT4,
CLMP, LRP1, RTEL1P1, POFUT3, EVC, RNF213, DCUN1D3, AC092664.1, ZNF805, ZNF460, CIMAP1A, CLTC, MAP3K2, LRRC17, ARHGAP6, ARB2A, KIAA0825, NF2, CUL4B, TGFBR3, BIRC6, GGTLC4P, PCDHGA12, COL3A1, SMARCE1P1,
CLEC11A, MAN1A2, RP11-173G21.1, REEP3, APPBP2, PTPRS, AGO3, ABCA6, SPAG9, DNM1P47, BNIP3L, TASOR, KHDRBS3, CA12, OSR2, NBAS, HMCN1, VPS13B, AKAP11, GJD3, RP4-593M8.1, HOOK3, VGLL3, C2CD2, PDGFRA,
PPARG, CHD9, AHNAK, SBSN, AHCTF1, ZNF426, RP11-162A12.3, ZNF81, HECTD1, TOR1AIP2, PLA2G4A, AC002366.3, STEAP2, RP11-1236K1.8, SENP5, FARP2, RAP2A, DHX8, MLANA, CEP350, WDR36, RPL21P23, NUFIP2, CDK13, SMARCD2,
NBPF19, IKZF2, THAP12P7, IL1RAP, POM121L7P, ZNF841, EGFR, ATP11B, ZNF451, VIRMA, SARDH, SYNE3, SRPX2, NPHP3, HIF1A, ADAMTS2, STAG1, SRGAP1, HCFC2, ZNF37A, AKR7L, SLC35F5, MKLN1, PUS7L, TRIM4,
PDZD8, DNAJC13, RETREG3, AL109923.1, BACH1, STK3, C6orf120, TBC1D5, MIA3, PDE1A, ENPP7P12, ERCC6L2, PPP1R8P1, ARHGAP21, TEP1, ARFGEF1, IL13RA2, COL5A2, ZNF557, ZNF470, BTBD7, TRABD2A, AC006509.7, NRP1, PRELID1P3,
FNIP1, LRP11, U51561.1, BLTP3B, WDFY3, COL14A1, FAM151B, RELL1, FCF1P5, PIK3R4, SLIRP-OT1, PDE12, ATP8B2, APC, ASCC3, DIPK2A, PCDH9, PDGFRB, ZBTB3, C2CD4D, RP11-674I16.1, RPGRIP1L, RP11-823P9.3, ASH1L, MYO9A,
RGS17, PCDHGB5, CLN5, GLG1, TBC1D32, LATS1, OTULIN, ALPK1, SOS1, EGLN3P1, BNIP3P42, KLHL9, IPMK, AMFR, GGCX, CARD6, ACER2, RP11-603K19.1, SLC35D1, DENND4C, LMAN1, ADGRB3, MBD5, INSYN2B, RPS6KA2,
SPRY1, MDM2, TTC3, SNAI2, BLTP1, FAM120C, SPON1, RP11-17E4.1, CD109, MACF1, ZXDB, CAVIN3, SACS, ZNF562, MED23, SPIDR, LRFN5, MLH3, FAT1, DOCK7, PIGN, CCDC50, PLA2R1, MAPK10, ARL10

Transcription factor: TRPS1 (transcriptional repressor GATA binding 1)
